olfactory nerve formation
Danio rerio, Gene Ontology annotations

The process that gives rise to the olfactory nerve. This process pertains to the initial formation of a structure from unspecified parts. The olfactory nerve is a collection of sensory nerve rootlets that extend down from the olfactory bulb to the olfactory mucosa of the upper parts of the nasal cavity. This nerve conducts odor information to the brainstem.

Identifier: GO:0021628
Parent terms: is a cranial nerve formation; part of olfactory nerve morphogenesis
Aspect: biological process
Evidence codes: IMP mutant phenotype

Genes annotated directly (4):
- dlx5a (distal-less homeobox 5a): acts upstream of or within, IMP PMID:24427155
- st8sia6 (ST8 alpha-N-acetyl-neuraminide alpha-2,8-sialyltransferase 6): acts upstream of or within, IMP PMID:24427155
- homer2 (homer scaffold protein 2): acts upstream of or within, IMP PMID:24427155
- fgfr1a (fibroblast growth factor receptor 1a): acts upstream of or within, IMP PMID:24427155
